Organism: Homo sapiens
Source: miEAA, miRTarBase mature

microRNAs (6):
- hsa-miR-205-3p
- hsa-miR-222-5p
- hsa-miR-30a-3p
- hsa-miR-30d-3p
- hsa-miR-30e-3p
- hsa-miR-545-5p

microRNA set: GABRA2
